PMC7393869-12974 2020 1898 MOESM4 ESM.xlsx-Acute Injury DOWN-Genes
Homo sapiens, Enrichr library Rummagene signatures

Study: PMC7393869
Set type: gene sets mined from supplementary tables of open-access papers
Resource: https://rummagene.com/

Labelled down (80):
RORA, GPRASP1, SLC25A23, SSBP3, NIPBL, SYNE1, MYCBP2, FUT8, NCDN, HIVEP1, MSRB2, TTC39B, CBX7, SRPK2, TBL1Y, PTPRG, CLASP2, NTRK3, KALRN, VCL, GNAL, ACVR2B, CDK5, SMARCA2, PDGFRB,
VEGFB, STAG2, SLC40A1, PPM1B, IRF2, PNPLA8, TSC22D1, NR2F2, BRCC3, THOC2, NR2C2, PSD2, NCOR1, PCM1, BMAL1, KLHL3, MECP2, CCN1, CPSF6, RBM26, NRSN2, EP300, XPA, TMEM107, ANGEL2,
PRDM2, YIPF4, ZBTB24, ABR, PSPC1, PYGO1, RPA3, OTUD5, NIT1, PRELP, ASF1A, RCAN2, RNF44, LRRK2, TBL1X, BAZ2A, IGSF1, CNBP, PTPRN2, NUMB, LRP1B, MAPK9, CFAP263, WASF3, CRIM1,
UBR1, SAP30L, PIP5K1B, DMD, THSD7A
